Organism: Homo sapiens
Source: DSigDB
Evidence: PubChem bioassay activity

Targets (5):
- AR (androgen receptor): Ratio Potency (uM) 0.197391 uM; Potency 0.2371 uM
- NFE2L2 (NFE2 like bZIP transcription factor 2): Potency 0.0411 uM; Potency 0.0517 uM
- NR3C1 (nuclear receptor subfamily 3 group C member 1): Potency 0.1509 uM; Ratio Potency (uM) 0.175925 uM
- CFTR (CF transmembrane conductance regulator)
- ESR1 (estrogen receptor 1): Potency 11.8832 uM

Compound: prednisolone acetate
